# glycerophospholipid catabolic process

Organism: Gallus gallus
Source: Gene Ontology annotations
Aspect: biological process
Evidence codes: IBA biological aspect of ancestor; IEA electronic annotation

The chemical reactions and pathways resulting in the breakdown of glycerophospholipids, any derivative of glycerophosphate that contains at least one O-acyl, O-alkyl, or O-alkenyl group attached to the glycerol residue.

Genes annotated directly (2):
- ABHD12 (abhydrolase domain containing 12): involved in, IEA
- PRDX6 (peroxiredoxin 6): involved in, IEA

Genes annotated directly: involved in, IBA (11):
LOC423226, LOC423229, LOC428870, LOC771552, LOC771560, PLA2G4A, PLA2G4B, PLA2G4EL2, PLA2G4EL6, PLA2G4F, SMPD4

Further genes annotated to more specific terms (6):
- ABHD12B (abhydrolase domain containing 12B)
- ENPP2 (ectonucleotide pyrophosphatase/phosphodiesterase 2)
- PLA2G10 (phospholipase A2 group X)
- PLA2G7 (phospholipase A2 group VII)
- PNPLA7 (patatin like phospholipase domain containing 7)
- SYNJ1 (synaptojanin 1)

Identifier: GO:0046475
Synonyms: glycerophospholipid breakdown; glycerophospholipid catabolism; glycerophospholipid degradation; phosphoglyceride catabolic process; phosphoglyceride catabolism
Parent terms: is a glycerophospholipid metabolic process; is a phospholipid catabolic process; is a glycerolipid catabolic process
Child terms with annotated genes: phosphatidylserine catabolic process (2); phosphatidylinositol catabolic process (1); phosphatidylglycerol catabolic process (1); phosphatidylcholine catabolic process (5); platelet activating factor catabolic process (2); 1-phosphatidyl-1D-myo-inositol 4,5-bisphosphate catabolic process (1)
